Organism: Mus musculus
Source: MSigDB 2026.2.Mm, Mammalian Phenotype Ontology

Members (85):
Acan, Acp5, Adamts17, Ank, Asap1, Atf2, Bmpr1b, Cant1, Cbfb, Ccn3, Chsy1, Chuk, Cilk1, Col10a1, Col11a1, Col11a2, Col27a1, Col2a1, Comp, Creb3l2, Csgalnact1, Cyp26b1, Derl2, Disp1, Dym,
Egfr, Enpp1, Evc, Fgf23, Fgf9, Fgfr2, Fgfr3, Flnb, Fosl2, Gdf5, Ghr, Gli2, Gnptab, Gulo, Hspg2, Hyal1, Idua, Igf1, Ihh, Intu, Irs1, Itih5, Kdm6b, Lrp4, Matn3,
Mbtps2, Mia, Mia3, Mir455, Mmp14, Msx2, Ncdn, Nlrp3, Npr2, Papss2, Pbx1, Pkdcc, Prg4, Prickle1, Pth1r, Pthlh, Ror2, Runx2, Scube2, Shh, Sik3, Slc39a14, Smad3, Spart, Spin4,
Spry2, Tbx15, Ten1, Tnfsf11, Tnfsf14, Trip11, Trps1, Vdr, Xylt1, Zfhx4

Gene set: MP_ABNORMAL_CHONDROCYTE_MORPHOLOGY
any structural anomaly of a polymorphic cell that forms cartilage
Exact source: MP:0000166
